Psychoses, Substance-Induced
Homo sapiens, DisGeNET, all sources

UMLS: C0033941
Class: Mental or Behavioral Dysfunction

Score 0.3 or more (17):
ADORA2A, AKT1, CAMK2B, ACE, ESR1, GRM2, GSTP1, HTR1A, HTR6, NPY1R, OPRM1, PHB1, SLC6A3, SNCA, SOD2, RGS9, PICK1
